Organism: Gallus gallus
Source: Gene Ontology annotations
Aspect: biological process
Evidence codes: IEA electronic annotation

Genes annotated directly: involved in, IEA (4):
- YME1L1 (YME1 like 1 ATPase)
- MIEF1 (mitochondrial elongation factor 1)
- PARK2 (parkin RBR E3 ubiquitin protein ligase)
- MSTO1 (misato 1, mitochondrial distribution and morphology regulator)

GO term: positive regulation of mitochondrial fusion
Any process that increases the frequency, rate or extent of merging of two or more mitochondria within a cell to form a single compartment.
Identifier: GO:0010636
Parent terms: is a regulation of mitochondrial fusion; is a positive regulation of organelle organization; is a positive regulation of developmental process
Regulates: positively regulates mitochondrial fusion
